Organism: Mus musculus
Source: Mouse Genome Informatics, Mammalian Phenotype annotations of single-gene genotypes

Genes whose perturbation gives this phenotype (4):
- B9d2 (B9 protein domain 2): B9d2<tm1a(EUCOMM)Wtsi>/B9d2<tm1a(EUCOMM)Wtsi>
- Cfap45 (cilia and flagella associated protein 45): Cfap45<em1Hmd>/Cfap45<em1Hmd> PMID:33139725
- Pierce1 (piercer of microtubule wall 1): Pierce1<Gt(OST3440)Lex>/Pierce1<Gt(OST3440)Lex> PMID:27305836
- Zic2 (zinc finger protein of the cerebellum 2): Zic2<iso>/Zic2<iso> PMID:29992973

Phenotype: left sided inferior vena cava
the infrarenal segment of the inferior vena cava is present on the left side of the body instead of on the right side; typically as a result of regression of the right supracardinal vein and persistence of the left supracardinal vein
Identifier: MP:0020494
Parent terms: is a abnormal inferior vena cava topology
